L-phenylalanine catabolic process
Macaca mulatta, Gene Ontology annotations

The chemical reactions and pathways resulting in the breakdown of L-phenylalanine.

Identifier: GO:0006559
Synonyms: L-phenylalanine breakdown; L-phenylalanine catabolism; L-phenylalanine degradation
Parent terms: is a amino acid catabolic process; is a aromatic amino acid catabolic process; is a proteinogenic amino acid catabolic process
Aspect: biological process
Evidence codes: IBA biological aspect of ancestor; IEA electronic annotation

Genes annotated directly (6):
- HGD (homogentisate 1,2-dioxygenase): involved in, IEA; IBA
- PAH (phenylalanine hydroxylase): involved in, IBA; IEA
- TAT (tyrosine aminotransferase): involved in, IBA; IEA
- FAH (fumarylacetoacetate hydrolase): involved in, IEA; IBA
- GSTZ1 (glutathione S-transferase zeta 1): involved in, IEA; IBA
- IL4I1 (interleukin 4 induced 1): involved in, IEA
